Organism: Homo sapiens
Source: ChEA3 tissue library, cervix
Content: genes co-expressed with the factor in samples of this tissue

Co-expressed genes (300):
XIAP, MARCHF7, DCUN1D1, ZNF654, CEP135, GPBP1, LIPG, ELOVL7, RASA2, MORC3, BAZ1A, SMC5, BIRC2, SCFD1, XRN1, STK3, USF3, CCDC186, DNAJB14, MAP3K2, USP15, CCDC82, PCNX4, MYNN, SEC22A,
CYP27C1, ZNF675, DICER1, TMEM170A, TRIP11, STEAP2, UBA6, UBXN2A, VEZT, KLF6, HACD4, TBC1D23, C6orf62, RNF144B, CALM2, NAPG, UBE2W, FRMD4B, FGD4, TUT7, FNDC3B, KLHL28, CRLF3, G2E3, STAM2,
GALNT4, TMEM40, STRN3, STX7, WTAP, FOXN2, RAB21, ZNF542P, KIF3A, ACAP2, SRBD1, MB21D2, QKI, STK17B, MTSS1, CLDND1, SENP7, INHBA, ZNF430, UTP23, RBM7, NUBPL, TRIM13, TMCC3, UPP1,
NUMB, ADGRF1, INIP, ARL5B, ZNG1A, N4BP1, MINDY2, RAB3GAP1, NEMF, UGCG, POLK, ATP13A3, STON2, ZNF93, RNF43, SYCP2, MAP3K13, REL, SPAG9, POC1B, ZNF681, BRCA2, MTBP, OCLN, HAUS3,
FAM135A, BLZF1, N4BP2, INAVA, NRIP3, RAB22A, GALC, ABI1, PUS10, DSE, RABGAP1L, RAB3IP, AZIN1, SPATA6L, NIBAN1, DUSP10, ZNF85, CXCL3, CAPZA2, DCP2, C9orf72, TTLL7, RAP2B, ZNG1E, RSBN1L,
NBN, PPP2R3C, B3GNT5, TMEM154, GAS2L3, CGAS, PSMC6, HUS1, ITCH, CNTRL, CYB5R4, STAP2, SOCS4, DNAJC3, RSRC2, ARL13B, BTBD7, UEVLD, FUT8, DDX18, THBD, CXCL2, GJC1, FILIP1L, LRRC57,
CEP83, MOK, TVP23B, FAM177A1, STK4, FBXW7, CD40, TBL1XR1, CEP89, LCOR, SP100, GNAI3, HELZ, SP4, ELF1, CCDC15, FAM111A, PARP14, VPS4B, NFKBIZ, ZFYVE16, SDCCAG8, RAC2, CWF19L2, KLF7,
ASAP1, ARID4B, PUM3, CENPC, EHF, SDR42E1, TOGARAM1, CEP78, DUSP6, NPAT, PLSCR1, DENND2C, TRA2A, PDP1, USP16, ANKRD12, FYTTD1, CTSH, SH3YL1, ANXA1, RC3H1, CFAP251, CCL28, RGPD5, C1GALT1,
SQOR, BMAL2, SERPINA10, SLFN13, UBE2D3, PRXL2C, KPNA4, GLIPR1, ACTR3, REST, FCHO2, CRYBG1, SYK, PEX13, MIS18BP1, ZNF721, AP4S1, LYRM7, PEX2, ATP6V1D, ZC3H12C, GTPBP10, SELENOT, SMC1B, BCAP29,
ARHGAP5, RSPRY1, CD274, ZNF800, RASAL2, ZFP42, FRYL, SLC30A4, STX3, CHMP2B, ZNF708, RP2, DDX52, AREG, PAPOLG, ENY2, FNIP1, TMOD3, ATP11B, CYRIB, LRRC49, DLG1, CCDC90B, ESRP1, DGKH,
ZNF793, CXCL1, KCNJ15, ELOC, VPS8, GOLT1B, FBXL5, ZNFX1, ZNF382, DAPP1, ADAM17, OTUD4, EPHA1, PTAFR, RASA1, DDX60L, TNFAIP3, EYA3, SGK3, CHD1, GOSR1, GPCPD1, SAMD9, PPIL4, ZNF724,
MOB3B, CA2, TMEM68, NUP58, CLOCK, TSPAN14, STXBP3, IFNK, PTPN12, APAF1, WDR31, ZNF292, FGD6, ABHD18, RUFY2, RBIS, CSTA, USP53, EIF5, SRP54, IRF9, LAMP2, KRABD5, LAMTOR3, NAMPT

Transcription factor: SKIL (SKI like proto-oncogene)
